microRNA set: Alzheimers Disease
Species: Mus musculus
Database: miEAA, miRPathDB WikiPathways mature

microRNAs (5):
mmu-miR-155-5p mmu-miR-21a-3p mmu-miR-23a-3p mmu-miR-23a-5p mmu-miR-92a-2-5p
